# MSH4

Organism: Homo sapiens
Source: Harmonizome dataset Pathway Commons Protein-Protein Interactions
Set type: interacting protein
Association: protein-protein associations from low-throughput or high-throughput protein-protein interaction data
Measurement: association by data aggregation

mutS homolog 4. This gene encodes a member of the DNA mismatch repair mutS family. This member is a meiosis-specific protein that is not involved in DNA mismatch correction, but is required for reciprocal recombination and proper segregation of homologous chromosomes at meiosis I. This protein and MSH5 form a heterodimer which binds uniquely to a Holliday Junction and its developmental progenitor, thus provoking ADP-ATP exchange, and stabilizing the interaction between parental chromosomes during meiosis double-stranded break repair. [provided by RefSeq, Aug 2011] (NCBI Entrez Gene Database, 4438)

Genes (14):
- ABL1 (ABL proto-oncogene 1, non-receptor tyrosine kinase)
- BLM (BLM RecQ like helicase)
- DMC1 (DNA meiotic recombinase 1)
- EIF3F (eukaryotic translation initiation factor 3 subunit F)
- GPS2 (G protein pathway suppressor 2)
- MLH1 (mutL homolog 1)
- MLH3 (mutL homolog 3)
- MSH5 (mutS homolog 5)
- RAD51 (RAD51 recombinase)
- RPA1 (replication protein A1)
- UBC (ubiquitin C)
- VBP1 (VHL binding protein 1)
- VCP (valosin containing protein)
- VHL (von Hippel-Lindau tumor suppressor)

Link: http://www.ncbi.nlm.nih.gov/gene/4438
